Organism: Candida albicans SC5314
Source: Gene Ontology annotations
Aspect: molecular function
Evidence codes: IBA biological aspect of ancestor; IDA direct assay; IMP mutant phenotype; ISS sequence or structural similarity

Genes annotated directly (3):
- CAT2: enables, IDA PMID:18281597; IMP PMID:18281597; ISS PMID:15219562; IBA
- CTN1: enables, ISS PMID:15219562; IBA
- CTN3: enables, ISS PMID:15219562; ISS PMID:12794933; IBA

GO term: carnitine O-acetyltransferase activity
Catalysis of the reaction: acetyl-CoA + carnitine = (R)-O-acetylcarnitine + CoA.
Identifier: GO:0004092
Parent terms: is a carnitine O-acyltransferase activity; is a O-acetyltransferase activity
